Organism: Homo sapiens
Source: DisGeNET, all sources
Class: Neoplastic Process

Score 0.3 or more (12):
- AKT1 (AKT serine/threonine kinase 1)
- ALAD (aminolevulinate dehydratase)
- CST3 (cystatin C)
- CSTB (cystatin B)
- CTSL (cathepsin L)
- HES1 (hes family bHLH transcription factor 1)
- NF2 (NF2, moesin-ezrin-radixin like (MERLIN) tumor suppressor)
- PGR (progesterone receptor)
- PTEN (phosphatase and tensin homolog)
- SMO (smoothened, frizzled class receptor)
- MLLT10 (MLLT10 histone lysine methyltransferase DOT1L cofactor)
- BAP1 (BRCA1 associated deubiquitinase 1)

Score below 0.1, mostly text-mined (5):
BRAF GFAP MKI67 MMP9 MIB1

Disease: Papillary Meningioma
UMLS: C3163622
